Thin bony cortex
Homo sapiens, Enrichr library DisGeNET

Set type: genes associated with a disease
Resource: https://www.disgenet.org

Genes (12):
ADAMTS10 AKT1 CLCN5 CYP27B1 CYP2R1 FBN1 LMNA PTH1R SLC34A3 TNFRSF11A VDR ZMPSTE24
